Curated Gene Ontology annotations of one organism
Evidence codes: IDA direct assay

viral capsid (cellular component, GO:0019028)
- Q66776 (Genome polyprotein): part of, IDA PMID:21930350

Organism: Equine rhinitis B virus 1 strain P1436/71
